Organism: Nakaseomyces glabratus CBS 138
Source: Gene Ontology annotations
Aspect: cellular component
Evidence codes: IEA electronic annotation

Genes annotated directly (1):
- CAGL0K02783g: part of, IEA

GO term: F-actin capping protein complex
A heterodimer consisting of alpha and beta subunits that binds to and caps the barbed ends of actin filaments, thereby regulating the polymerization of actin monomers but not severing actin filaments.
Identifier: GO:0008290
Parent terms: is a protein-containing complex; part of actin cytoskeleton
